Gene set: LUNG FUNCTION IN NEVER SMOKERS (LOW FEV1 VS HIGH FEV1)
Species: Homo sapiens
Database: Enrichr library GWAS Catalog 2025
Set type: genes mapped to variants associated with a trait
Resource: https://www.ebi.ac.uk/gwas

Genes (18):
BBS9 WWP2 CDC123 HLA-DQB1 NPNT ZKSCAN3 HLA-DQA2 KANSL1 TET2 MICAL3 GSTCD LRMDA HHIP THSD7A CCDC91 WNT4 TSEN54 ZBTB40
